# abnormality of the humerus

Organism: Homo sapiens
Source: Harmonizome dataset GWASdb SNP-Phenotype Associations
Set type: phenotype
Association: gene-phenotype associations by manual GWAS curation
Measurement: genetic association by data aggregation from genome-wide association and other genetic association studies

An abnormality of the humerus (i.e., upper arm bone). (Human Phenotype Ontology, HP_0003063)

Genes (365):
HLA-DRA, IL23R, STAT4, TSBP1, LPP, ATG16L1, NOTCH4, TNXB, BLTP1, OTUD3, ATXN2, ITGAM, HLA-DPA1, ERBB3, BAG6, TAP2, MCCD1, CARINH, HLA-F-AS1, EHMT2, CLEC16A, HLA-DMB, C2, NAA25, CD58,
NKX2-3, ETS1, CTSH, HLA-DQA2, HLA-DQB2, HLA-DRB4, IL13, EVI5, TAGAP, ZGPAT, CFB, TRAF1, TNFRSF1A, TNFSF14, AHI1, TNPO3, LACC1, BTNL2, PUS10, TNIP1, HLA-DQA1, TNFAIP3, GSDMB, CEP43, MST1,
MMEL1, BACH2, GLIS3, ANKRD55, CD86, SIRPG, IL2RA, HLA-DMA, CCR6, CD69, IFIH1, PRKD2, CYP24A1, METTL1, CDSN, PSORS1C1, POU5F1, CTLA4, CBLB, STAT3, SP140, PTPN2, TNFSF15, TCF19, SLC30A7,
KIF1B, BANK1, RNF5, BRD2, NCOA5, SPRED2, PPT2, CDKAL1, ZMIZ1, STAT2, LOC100506459, ITLN1, JAZF1, INAVA, ATXN2L, AGAP2, HORMAD2, SBNO2, DHX16, ICOSLG, AGER, TIMMDC1, MALT1, CD247, CD6,
IGF2, PHRF1, DKKL1, MAPK1, ZNF767P, SKAP2, ICOS, RNASEL, HLA-DPB1, PXK, PLEK, PVT1, ARHGAP31, CD40, CLECL1, CD226, SPATA2, MPV17L2, MERTK, C6orf15, ADAD1, SLC15A2, UBASH3A, BATF, CIMAP1B,
IL7R, CTNNA3, MLANA, ZFP90, LOC100506047, SLC44A4, IL17REL, MACIR, FAM107A, HLA-F, RPS6KB1, KCNMA1, ZBTB46, MANBA, SOX5, PRRC2A, HSPA1L, WHR1, MGAT5, EPS15L1, SKIC2, HCG22, HACE1, PRKRA, SPEF2,
LOC100294145, NELFE, SAE1, AK5, SUMF1, MSH5, MPHOSPH9, MYNN, SNHG28, TMEM39A, CLSTN2, SYK, GRB10, ARHGEF10, GPC5, PVR, ZNF433, KIF21B, VAV2, TRIM31, KANK1, MUCL3, LINC01551, ASAP1, PDZRN4,
CSMD1, LEKR1, NDFIP1, DNAJB11, RAPGEF5, RPL5, RREB1, RELN, FCRL3, NRXN1, MOG, C1GALT1, ALPK2, TRIM2, EGFL6, CHST12, PLCL2, NLRP11, CARMIL1, SLC24A3, TIAM1, TOGARAM2, TLL1, PCSK5, YWHAG,
MET, AXDND1, OPCML, TG, KPNB1, IL12A, LOC100506023, NCKAP5, GPR75-ASB3, SAMD12, VTI1A, POPDC3, POU2F3, FHIT, DDX39B, IMMP2L, HSDL1, ETV6, CDH18, PCDH7, DYSF, DIPK1A, ELMO1, ERBB4, PHACTR2,
HS6ST3, TRIM10, HDAC9, SDCBP2, NXN, TBC1D4, CLDN14, RNF213, PARD3B, TNKS, SMAD3, EFNA5, APBB1IP, MCTP2, CNDP2, GRM7, DGKQ, DPPA2, PKIA, HEMK1, RBMS3, CCHCR1, MAML3, GATC, CYFIP1,
NKAIN2, ALDH1A2, EVA1A, HSD17B2, CD300A, ZNF423, NSD1, CASK, COL27A1, SLIT3, NPHS2, DENND1A, ERG, TGFBR3, LRRC4C, PSORS1C2, ANKRD26P3, GRIK1, NRG1, GALNT17, CTNND2, STX8, E2F5, MAGEB10, TNP2,
RBFOX1, TRAPPC9, ST6GALNAC3, LOC388210, CACNA2D1, CPVL, MUC22, PTCHD1-AS, CPE, KSR2, ARHGEF12, CADM2, MUC21, SYN3, ZBTB20, CRACD, CPNE4, AACS, RIN2, BABAM2, ARHGEF3, TRIM26, ASB3, APOM, DNAAF4,
A2ML1, PLXNA2, CNTN6, ROBO2, OSBP2, NCF4, IL6, EPHA6, SFSWAP, LOC158435, RPS6KA1, ARHGAP17, PPP3CA, ZFP69, IL7, RAB3B, HNRNPLL, RRP1B, ALK, ARMC9, GFI1, AGBL1, KDM4C, TSPAN16, IRAK2,
GRIK4, GIMAP1-GIMAP5, DSCAML1, NOL10, TENM4, CENPM, AGPAT1, CHODL, RSPO2, NPAS3, C1QB, SUSD3, DOCK2, SORBS2, CADPS2, FBXO32, USP8, HPGDS, DNM3, LRRK1, UNC5B, PTGER3, CTNNA2, ICAM3, PDZD2,
CDH11, TTYH2, IL12RB2, HAPLN1, COL25A1, PAK5, TAFA1, MXD1, HDGFL3, DIAPH1, CYB5B, LOC440600, KLRB1, DSCAM, STK39

Link: http://jjwanglab.org/gwasdb/gwasdb2/gwasdb2/go_trait/HP:0003063
